Cul3-RING ubiquitin ligase complex
Sus scrofa, Gene Ontology annotations

A ubiquitin ligase complex in which a cullin from the Cul3 subfamily and a RING domain protein form the catalytic core; substrate specificity is conferred by a BTB-domain-containing protein.

Identifier: GO:0031463
Synonyms: BC3B complex; BCR3 complex; CDL3 complex; CRL3 complex; cullin-RING ligase 3
Parent terms: is a cullin-RING ubiquitin ligase complex
Aspect: cellular component
Evidence codes: IBA biological aspect of ancestor; IEA electronic annotation; ISS sequence or structural similarity

Genes annotated directly (6):
- DEPDC5 (DEP domain containing 5, GATOR1 subcomplex subunit): colocalizes with, IEA
- KLHL15 (kelch like family member 15): colocalizes with, IEA | part of, IEA; IBA
- KEAP1 (kelch like ECH associated protein 1): part of, ISS; IBA; IEA
- KLHL7 (kelch like family member 7): part of, IEA; IBA
- KLHL22 (kelch like family member 22): part of, IEA; IBA
- ARIH1 (ariadne RBR E3 ubiquitin protein ligase 1): colocalizes with, IEA

Genes annotated directly: part of, IBA (25):
- CCIN (calicin)
- ELOB (elongin B)
- IVNS1ABP (influenza virus NS1A binding protein)
- KBTBD12 (kelch repeat and BTB domain containing 12)
- KBTBD3 (kelch repeat and BTB domain containing 3)
- KBTBD7 (kelch repeat and BTB domain containing 7)
- KCTD10 (potassium channel tetramerization domain containing 10)
- KCTD2 (potassium channel tetramerization domain containing 2)
- KCTD5 (potassium channel tetramerization domain containing 5)
- KLHL10 (kelch like family member 10)
- KLHL18 (kelch like family member 18)
- KLHL21 (kelch like family member 21)
- KLHL23 (kelch like family member 23)
- KLHL26 (kelch like family member 26)
- KLHL28 (kelch like family member 28)
- KLHL29 (kelch like family member 29)
- KLHL30 (kelch like family member 30)
- KLHL32 (kelch like family member 32)
- KLHL35 (kelch like family member 35)
- KLHL36 (kelch like family member 36)
- KLHL38 (kelch like family member 38)
- KLHL4 (kelch like family member 4)
- KLHL40 (kelch like family member 40)
- KLHL6 (kelch like family member 6)
- PLEKHN1 (pleckstrin homology domain containing N1)

Genes annotated directly: part of, IEA (8):
SPOP, ARMC5, KLHL13, KBTBD13, CUL3, SPOPL, GLMN, RBX1

Genes annotated directly: part of, IBA; IEA (16):
KLHL25 KBTBD2 KLHL8 TNFAIP1 KLHL12 KCTD13 KBTBD8 KLHL9 ENC1 KLHL20 GAN KLHL2 KBTBD6 KLHL42 KLHL24 KLHL41
